Organism: Mus musculus
Source: CellMarker 2.0
Tissue: Gonad
Condition: normal

Marker genes (1):
-  PDGFRα: experiment (PMID 31573549)

Cell type: Fibroblast, Gonad
Cell Ontology: CL:0000057
Papers: Contribution of adipogenesis to healthy adipose tissue expansion in obesity. The Journal of clinical investigation 2019 (PMID 31573549)
